Organism: Homo sapiens
Source: Harmonizome dataset HMDB Metabolites of Enzymes
Set type: metabolite
Association: protein-metabolite associations by manual literature curation
Measurement: association by literature curation

Genes (34):
- APOA1 (apolipoprotein A1)
- APOA4 (apolipoprotein A4)
- APOA5 (apolipoprotein A5)
- APOB (apolipoprotein B)
- APOC3 (apolipoprotein C3)
- APOE (apolipoprotein E)
- CD36 (CD36 molecule (CD36 blood group))
- CEL (carboxyl ester lipase)
- CES1 (carboxylesterase 1)
- CETP (cholesteryl ester transfer protein)
- CPT1A (carnitine palmitoyltransferase 1A)
- CPT1B (carnitine palmitoyltransferase 1B)
- CPT2 (carnitine palmitoyltransferase 2)
- DGAT1 (diacylglycerol O-acyltransferase 1)
- DGAT2 (diacylglycerol O-acyltransferase 2)
- LIPA (lipase A, lysosomal acid type)
- LIPC (lipase C, hepatic type)
- LIPE (lipase E, hormone sensitive type)
- LIPF (lipase F, gastric type)
- LIPG (lipase G, endothelial type)
- LPL (lipoprotein lipase)
- MGLL (monoglyceride lipase)
- MOGAT1 (monoacylglycerol O-acyltransferase 1)
- MOGAT2 (monoacylglycerol O-acyltransferase 2)
- MOGAT3 (monoacylglycerol O-acyltransferase 3)
- MTTP (microsomal triglyceride transfer protein)
- P4HB (prolyl 4-hydroxylase subunit beta)
- PLB1 (phospholipase B1)
- PNLIP (pancreatic lipase)
- PNLIPRP1 (pancreatic lipase related protein 1)
- PNLIPRP2 (pancreatic lipase related protein 2 (gene/pseudogene))
- PNPLA3 (patatin like domain 3, 1-acylglycerol-3-phosphate O-acyltransferase)
- PNPLA4 (patatin like domain 4, phospholipase and triacylglycerol lipase)
- SLC27A1 (solute carrier family 27 member 1)

Gene list: TG(18:3(6Z,9Z,12Z)/20:4(8Z,11Z,14Z,17Z)/20:3n6)
Link: http://www.hmdb.ca/metabolites/HMDB53197
